microRNA set: KRTAP4-2
Species: Homo sapiens
Database: miEAA, miRTarBase mature

microRNAs (4):
hsa-miR-335-5p hsa-miR-3926 hsa-miR-7-5p hsa-miR-92a-1-5p
